Organism: Macaca mulatta
Source: Gene Ontology annotations
Aspect: biological process
Evidence codes: IEA electronic annotation; ISS sequence or structural similarity

Genes annotated directly (1):
- APOD (apolipoprotein D): involved in, IEA; ISS

GO term: negative regulation of lipoprotein lipid oxidation
Any process that decreases the rate, frequency or extent of lipoprotein lipid oxidation. Lipoprotein lipid oxidation is the modification of a lipoprotein by oxidation of the lipid group.
Identifier: GO:0060588
Parent terms: is a negative regulation of lipoprotein oxidation; is a negative regulation of lipid metabolic process; is a regulation of lipoprotein lipid oxidation
Regulates: negatively regulates lipoprotein lipid oxidation
